Organism: Danio rerio
Source: FishEnrichr library GO Cellular Component 2018
Set type: genes annotated to a Gene Ontology cellular component

Genes (9):
crnkl1, hnrnpm, isy1, myef2, nucleolin, snrnp200, syf2, tfip11, xab2

Gene set: post-mRNA release spliceosomal complex (GO:0071014)
